Structure: int4D
Species: Caenorhabditis elegans
Database: WormBase anatomy annotations
Description: Intestinal cell
Identifier: WBbt:0004346
Parent terms: is a intestinal cell

Genes expressed here (9):
- cln-3.1 (Battenin): WBPaper00027030
- cpr-1 (Gut-specific cysteine proteinase): WBPaper00003232
- elt-2 (Transcription factor elt-2): WBPaper00003129
- F53H8.3 (Major facilitator superfamily (MFS) profile domain-containing protein): WBPaper00005281
- hcp-3 (Histone H3-like centromeric protein hcp-3): uncertain, WBPaper00005281
- nhr-79 (Nuclear hormone receptor family member nhr-79;Nuclear receptor domain-containing protein): WBPaper00005281
- odd-1 (Protein odd-skipped-related 1)
- rpl-5 (Large ribosomal subunit protein uL18): WBPaper00005281
- srh-2 (G protein-coupled receptor;Serpentine Receptor, class H): WBPaper00002197

Genes expressed here: WBPaper00040986 (4):
ges-1, lin-26, R144.3, sup-37
